Organism: Mus musculus
Source: Alliance of Genome Resources disease annotations
Evidence codes: IEA electronic annotation; TAS traceable author statement

Associated genes (1):
- Crygs (crystallin, gamma S): implicated, TAS (Crygs<rncat>) PMID:12079281; TAS (Crygs<Opj>) PMID:8812411; TAS (Crygs<Opj>) PMID:11121426 | implicated via orthology, IEA based on CRYGS (Hsa)

Disease: cataract 20 multiple types
A cataract that has material basis in heterozygous mutation in the CRYGS gene on chromosome 3q27.
Identifier: DOID:0110240
Synonyms: CTRCT20
Parent terms: is a autosomal dominant disease; is a cataract
